Organism: Mus musculus
Source: miEAA, miRWalk GO mature

microRNAs (7):
- mmu-miR-9-5p
- mmu-miR-7b-5p
- mmu-miR-24-3p
- mmu-miR-205-5p
- mmu-miR-541-5p
- mmu-miR-26a-5p
- mmu-miR-425-5p

microRNA set: GO0015077 monovalent inorganic cation transmembrane transporter activity
